Organism: Homo sapiens
Source: TFLink, small-scale evidence

Targets (2):
- FOXO1 (forkhead box O1): inferred by curator [TRRUST]; PMID 29087512, 21837767, 17993506
- FGF19 (fibroblast growth factor 19): inferred by curator [TRRUST]; PMID 29087512, 17000708

Transcription factor: FOXC1 (forkhead box C1)
